Set: stereocilium
Species: Homo sapiens
Database: Harmonizome dataset GO Cellular Component Annotations 2015
Description: An actin-based protrusion from the apical surface of auditory and vestibular hair cells. Bundles of stereocilia act as mechanosensory organelles. (Gene Ontology, GO_0032420)
Link: http://amigo.geneontology.org/amigo/term/GO:0032420
Set type: cellular component

Genes (25):
ATP8B1 CDH23 CLIC5 DOCK4 ELMOD3 EPS8 ESPN FSCN2 GRXCR1 GRXCR2 KPTN LOXHD1 MPP1 MYO15A MYO7A PCDH15 PROM1 RDX SLC4A7 STRC TPRN TSPEAR TWF2 USH1C WHRN
